# acireductone synthase activity

Organism: Pseudomonas aeruginosa PAO1
Source: Gene Ontology annotations
Aspect: molecular function
Evidence codes: IBA biological aspect of ancestor; IEA electronic annotation

Catalysis of the reactions:5-methylsulfanyl-2,3-dioxopentyl phosphate + H2O = 1,2-dihydroxy-5-(methylsulfanyl)pent-1-en-3-one + phosphate.

Genes annotated directly (1):
- mtnC: enables, IEA; IBA

Identifier: GO:0043874
Parent terms: is a phosphatase activity
